Organism: Homo sapiens
Source: Harmonizome dataset Pathway Commons Protein-Protein Interactions
Set type: interacting protein
Association: protein-protein associations from low-throughput or high-throughput protein-protein interaction data
Measurement: association by data aggregation

Genes (82):
- TPCN1 (two pore segment channel 1)
- TRPC4 (transient receptor potential cation channel subfamily C member 4)
- P2RX1 (purinergic receptor P2X 1)
- UBC (ubiquitin C)
- SLC18A2 (solute carrier family 18 member A2)
- CATSPER3 (cation channel sperm associated 3)
- RYR3 (ryanodine receptor 3)
- TRPV5 (transient receptor potential cation channel subfamily V member 5)
- CACNB3 (calcium voltage-gated channel auxiliary subunit beta 3)
- TRPV3 (transient receptor potential cation channel subfamily V member 3)
- CACNB1 (calcium voltage-gated channel auxiliary subunit beta 1)
- ORAI1 (ORAI calcium release-activated calcium modulator 1)
- TRPC7 (transient receptor potential cation channel subfamily C member 7)
- CACNB2 (calcium voltage-gated channel auxiliary subunit beta 2)
- ATP2B3 (ATPase plasma membrane Ca2+ transporting 3)
- SRI (sorcin)
- CACNG2 (calcium voltage-gated channel auxiliary subunit gamma 2)
- SYT1 (synaptotagmin 1)
- RYR1 (ryanodine receptor 1)
- CACNB4 (calcium voltage-gated channel auxiliary subunit beta 4)
- TRPV2 (transient receptor potential cation channel subfamily V member 2)
- STIM1 (stromal interaction molecule 1)
- TRPM1 (transient receptor potential cation channel subfamily M member 1)
- TRPV6 (transient receptor potential cation channel subfamily V member 6)
- CATSPER1 (cation channel sperm associated 1)
- CATSPER4 (cation channel sperm associated 4)
- TRPM3 (transient receptor potential cation channel subfamily M member 3)
- CATSPERD (catsper channel auxiliary subunit delta)
- RYR2 (ryanodine receptor 2)
- TRPC4AP (transient receptor potential cation channel subfamily C member 4 associated protein)
- HTR3A (5-hydroxytryptamine receptor 3A)
- TRPC3 (transient receptor potential cation channel subfamily C member 3)
- CACNA1E (calcium voltage-gated channel subunit alpha1 E)
- CNGA1 (cyclic nucleotide gated channel subunit alpha 1)
- ERC2 (ELKS/RAB6-interacting/CAST family member 2)
- MCOLN1 (mucolipin TRP cation channel 1)
- CACNA1C (calcium voltage-gated channel subunit alpha1 C)
- SLC18A3 (solute carrier family 18 member A3)
- AGTPBP1 (ATP/GTP binding carboxypeptidase 1)
- MCOLN2 (mucolipin TRP cation channel 2)
- TRPC5 (transient receptor potential cation channel subfamily C member 5)
- HTR3C (5-hydroxytryptamine receptor 3C)
- TRPM2 (transient receptor potential cation channel subfamily M member 2)
- ATP2B2 (ATPase plasma membrane Ca2+ transporting 2)
- ATP2B4 (ATPase plasma membrane Ca2+ transporting 4)
- ITPR2 (inositol 1,4,5-trisphosphate receptor type 2)
- CATSPER2 (cation channel sperm associated 2)
- SLC17A7 (solute carrier family 17 member 7)
- CLIC2 (CLIC family member 2)
- CACNA1D (calcium voltage-gated channel subunit alpha1 D)
- FKBP1B (FKBP prolyl isomerase 1B)
- RAB3A (RAB3A, member RAS oncogene family)
- TRPA1 (transient receptor potential cation channel subfamily A member 1)
- DISC1 (DISC1 scaffold protein)
- PLCG1 (phospholipase C gamma 1)
- TRPM7 (transient receptor potential cation channel subfamily M member 7)
- CNGB1 (cyclic nucleotide gated channel subunit beta 1)
- VAMP2 (vesicle associated membrane protein 2)
- TRPV4 (transient receptor potential cation channel subfamily V member 4)
- NCOA2 (nuclear receptor coactivator 2)
- CATSPERG (catsper channel auxiliary subunit gamma)
- TRDN (triadin)
- TRPC1 (transient receptor potential cation channel subfamily C member 1)
- GIT1 (GIT ArfGAP 1)
- TRPV1 (transient receptor potential cation channel subfamily V member 1)
- TRPM8 (transient receptor potential cation channel subfamily M member 8)
- TPCN2 (two pore segment channel 2)
- ITPR1 (inositol 1,4,5-trisphosphate receptor type 1)
- CATSPERB (catsper channel auxiliary subunit beta)
- ITPR3 (inositol 1,4,5-trisphosphate receptor type 3)
- ATP2B1 (ATPase plasma membrane Ca2+ transporting 1)
- CAST (calpastatin)
- TRPC6 (transient receptor potential cation channel subfamily C member 6)
- CACNA1A (calcium voltage-gated channel subunit alpha1 A)
- CACNA2D2 (calcium voltage-gated channel auxiliary subunit alpha2delta 2)
- HTR3D (5-hydroxytryptamine receptor 3D)
- CACNA1B (calcium voltage-gated channel subunit alpha1 B)
- CACNG4 (calcium voltage-gated channel auxiliary subunit gamma 4)
- HTR3B (5-hydroxytryptamine receptor 3B)
- CACNA2D3 (calcium voltage-gated channel auxiliary subunit alpha2delta 3)
- MCOLN3 (mucolipin TRP cation channel 3)
- TRPM6 (transient receptor potential cation channel subfamily M member 6)

Gene set: PPFIA4
protein tyrosine phosphatase, receptor type, f polypeptide (PTPRF), interacting protein (liprin), alpha 4. PPFIA4, or liprin-alpha-4, belongs to the liprin-alpha gene family. See liprin-alpha-1 (LIP1, or PPFIA1; MIM 611054) for background on liprins.[supplied by OMIM, Mar 2008] (NCBI Entrez Gene Database, 8497)
Link: http://www.ncbi.nlm.nih.gov/gene/8497
